Organism: Homo sapiens
Source: Enrichr library Jensen COMPARTMENTS
Set type: proteins located in a subcellular compartment
Resource: http://compartments.jensenlab.org/

Genes (35):
AFTPH, AP1B1, AP1G1, AP1G2, AP1M1, AP1M2, AP1S1, AP1S2, AP2A1, AP2A2, AP2B1, AP2M1, AP2S1, AP3B1, AP3B2, AP3D1, AP3M1, AP3M2, AP3S1, AP3S2, AP4B1, AP4M1, AP5B1, AP5M1, AP5S1,
AP5Z1, EPS15, GGA1, GGA2, GGA3, SLC18A3, SYNRG, VPS18, VPS39, VPS41

Gene set: AP-type membrane coat adaptor complex
